# RPS27A

Organism: Homo sapiens
Source: Harmonizome dataset Pathway Commons Protein-Protein Interactions
Set type: interacting protein
Association: protein-protein associations from low-throughput or high-throughput protein-protein interaction data
Measurement: association by data aggregation

ribosomal protein S27a. Ubiquitin, a highly conserved protein that has a major role in targeting cellular proteins for degradation by the 26S proteosome, is synthesized as a precursor protein consisting of either polyubiquitin chains or a single ubiquitin fused to an unrelated protein. This gene encodes a fusion protein consisting of ubiquitin at the N terminus and ribosomal protein S27a at the C terminus. When expressed in yeast, the protein is post-translationally processed, generating free ubiquitin monomer and ribosomal protein S27a. Ribosomal protein S27a is a component of the 40S subunit of the ribosome and belongs to the S27AE family of ribosomal proteins. It contains C4-type zinc finger domains and is located in the cytoplasm. Pseudogenes derived from this gene are present in the genome. As with ribosomal protein S27a, ribosomal protein L40 is also synthesized as a fusion protein with ubiquitin; similarly, ribosomal protein S30 is synthesized as a fusion protein with the ubiquitin-like protein fubi. Multiple alternatively spliced transcript variants that encode the same proteins have been identified.[provided by RefSeq, Sep 2008] (NCBI Entrez Gene Database, 6233)

Genes (371):
ACD, ACVR1, ADAM10, ADAM17, ADRM1, AIMP2, AKT1, AMFR, ANTXR2, APOBEC3G, APP, ARIH1, ARK2C, ARRB1, ARRB2, AXIN1, AXIN2, BAX, BCL10, BCL6, BIK, BIRC3, BIRC7, BMPR1B, BRCA1,
BTRC, CAND1, CARD11, CBL, CBLB, CCND1, CD14, CDC27, CDC34, CDC6, CDK11B, CDK2, CDK5R1, CDKN1A, CDKN2A, CHEK2, CHMP2A, CHMP2B, CHMP3, CHMP4A, CHMP4B, CHMP4C, CHMP5, CHMP6, CHMP7,
COPS4, COPS5, COPS6, CREBBP, CTNNB1, CUL1, CUL2, CUL3, CUL4A, CUL4B, CUL5, DAZAP2, DCUN1D1, DDB1, DNAJB2, DNAJC2, DNMT1, EED, EGFR, EIF1AX, EIF5, EP300, EPS8, ERBB2, ERBB4,
ESR1, ETV1, FAAP100, FAAP20, FAAP24, FANCA, FANCB, FANCC, FANCD2, FANCE, FANCF, FANCG, FANCI, FANCL, FANCM, FBXO25, FBXW5, FN1, FSHR, GGA1, GGA3, GLS, GPR143, GPS1, H2AC25,
H2AX, H2BC21, HERPUD1, HFE, HNF4A, HNRNPA2B1, HNRNPL, IFIH1, IKBKG, IMMT, INSR, IP6K2, IRF1, ISG15, ITCH, ITGA4, ITPK1, JMJD1C, JUN, KANSL3, KCNA5, KLF1, L3MBTL1, LAT, LRP6,
LRRK2, LY96, MAP4K3, MAPT, MARK3, MAST2, MAVS, MAX, MCL1, MDC1, MDM2, MIB1, MIB2, MICA, MOAP1, MORF4L1, MTA1, MXD1, MYC, NEDD4L, NEDD8, NFE2, NFE2L2, NFKBIA, NKD2,
NMNAT2, NOS2, NOTCH1, NR1D1, NSUN2, OTUB1, OTUD5, PAN2, PAXIP1, PCNA, PDCD6IP, PDGFRB, PFKFB3, PFN1, PHGDH, PINK1, POLH, PRKN, PSMA1, PSMA2, PSMA3, PSMA4, PSMA5, PSMA6, PSMA7,
PSMA8, PSMB1, PSMB10, PSMB2, PSMB3, PSMB4, PSMB5, PSMB6, PSMB7, PSMB8, PSMB9, PSMC1, PSMC2, PSMC3, PSMC4, PSMC5, PSMC6, PSMD1, PSMD10, PSMD11, PSMD12, PSMD13, PSMD14, PSMD2, PSMD3,
PSMD4, PSMD5, PSMD6, PSMD7, PSMD8, PSMD9, PSME1, PSME2, PSME3, PSME4, PSMF1, PTEN, PTGES3, RABGEF1, RAD21, RAD23A, RBCK1, RCHY1, REST, RFWD3, RHOA, RHOT1, RIGI, RIPK1, RNF11,
RNF168, RNF2, RNF31, RNF5, RNF8, RPL10A, RPL10L, RPL11, RPL14, RPL15, RPL17, RPL18, RPL18A, RPL19, RPL21, RPL22, RPL23, RPL23A, RPL24, RPL31, RPL37A, RPL4, RPL5, RPL6, RPL7A,
RPLP0, RPLP1, RPS10, RPS11, RPS12, RPS13, RPS15A, RPS16, RPS19, RPS2, RPS23, RPS24, RPS26, RPS3, RPS3A, RPS4X, RPS5, RPS6, RPS8, RPSA, RRM2B, SEC11A, SEC11C, SHARPIN, SKI,
SLC11A2, SMAD1, SMAD2, SMAD4, SMAD6, SMAD7, SMURF1, SMURF2, SNAI1, SP1, SPCS1, SPCS2, SPCS3, SQSTM1, SREBF1, STAMBP, STING1, STIP1, STRAP, STUB1, SUMO2, SUMO3, TAB2, TAB3, TAF1,
TAF10, TARDBP, TARS1, TELO2, TGFBR1, TICAM1, TICAM2, TLR3, TLR4, TOMM20, TOP2A, TP53, TP63, TP73, TRAF2, TRAF3, TRAF6, TRIM25, TSG101, TTI1, TUBA4A, UBA1, UBA6, UBC, UBE2A,
UBE2B, UBE2C, UBE2D1, UBE2D2, UBE2D3, UBE2E3, UBE2K, UBE2L3, UBE2L6, UBE2N, UBE2T, UBE2V1, UBE3A, UBL4A, UBQLN1, UBQLN2, UBXN7, UCHL1, UCHL3, UIMC1, ULK1, UPF1, USP1, USP14, USP15,
USP21, USP30, USP5, USP7, USP8, USP9X, VCAM1, VCP, VPS28, VPS36, VPS37A, VPS37B, VPS37D, VPS4A, VPS4B, VTA1, XIAP, XPA, XRCC5, ZBTB32, ZNF512B

Link: http://www.ncbi.nlm.nih.gov/gene/6233
